negative regulation of response to reactive oxygen species
Homo sapiens, Harmonizome dataset GO Biological Process Annotations

Any process that stops, prevents or reduces the frequency, rate or extent of response to reactive oxygen species. (Gene Ontology, GO_1901032)

Link: http://amigo.geneontology.org/amigo/term/GO:1901032
Set type: biological process
Association: gene-biological process associations from curated gene annotations
Measurement: association by literature curation

Genes (12):
- GPR37 (G protein-coupled receptor 37)
- GPR37L1 (G protein-coupled receptor 37 like 1)
- HGF (hepatocyte growth factor)
- HP (haptoglobin)
- LRRK2 (leucine rich repeat kinase 2)
- MET (MET proto-oncogene, receptor tyrosine kinase)
- NFE2L2 (NFE2 like bZIP transcription factor 2)
- PARK7 (Parkinsonism associated deglycase)
- PINK1 (PTEN induced kinase 1)
- PYCR1 (pyrroline-5-carboxylate reductase 1)
- RACK1 (receptor for activated C kinase 1)
- TXN (thioredoxin)
